Structure: osteoblast
Species: Danio rerio
Database: Alliance of Genome Resources curated wild-type expression
Description: A bone-forming cell which secretes an extracellular matrix. Hydroxyapatite crystals are then deposited into the matrix to form bone.
Identifier: ZFA:0009031
Synonyms: osteoblasts
Parent terms: is a anatomical entity; is a cell
Aspect: zebrafish anatomy

Genes expressed here (12):
- runx2b (RUNX family transcription factor 2b): (Hatching:Long-pec, RNA in situ) PMID:25326392; (Juvenile:Days 30-44, RNA in situ) PMID:27829009
- col1a2 (collagen, type I, alpha 2): (Larval:Protruding-mouth, RNA in situ) PMID:23236130; (Larval:Day 4, RNA in situ) PMID:26876635
- col1a1b (collagen, type I, alpha 1b): (Larval:Day 4, RNA in situ) PMID:26876635
- runx2a (RUNX family transcription factor 2a): (Hatching:Pec-fin, RNA in situ) PMID:28158191
- col10a1a (collagen, type X, alpha 1a): (Adult, RNA in situ) PMID:27829009; (Hatching:Long-pec, RNA in situ) PMID:26183770; 6 more
- bmp1a (bone morphogenetic protein 1a): (Larval:Days 7-13, RNA in situ) PMID:22482805; (Larval:Day 4, RNA in situ) PMID:22482805
- fgfr3 (fibroblast growth factor receptor 3): (Juvenile:Days 30-44, RNA in situ) PMID:27829009
- bglap (bone gamma-carboxyglutamate protein): (Adult, RNA in situ) PMID:27829009; (Juvenile:Days 30-44, RNA in situ) PMID:27829009
- spp1 (secreted phosphoprotein 1): (Larval:Days 7-13, RNA in situ) PMID:22482805; (Larval:Protruding-mouth, RNA in situ) PMID:38203559
- sp7 (Sp7 transcription factor): (Larval:Day 4, RNA in situ) PMID:25609749; (Larval:Days 7-13, RNA in situ) PMID:22482805; 3 more
- cyp26b1 (cytochrome P450 family 26 subfamily B member 1): (Larval:Day 4, RNA in situ) PMID:18927155
- col1a1a (collagen, type I, alpha 1a): (Larval:Day 4, RNA in situ) PMID:26876635; (Larval:Day 4, RNA in situ) PMID:22482805; 3 more
